Organism: Schizosaccharomyces pombe
Source: Gene Ontology annotations
Aspect: biological process
Evidence codes: IBA biological aspect of ancestor; IMP mutant phenotype

Genes annotated directly (10):
- SPOM_SPBPJ4664.02 (glycoprotein): involved in, IMP PMID:38399762
- SPOM_SPAPB2C8.01 (glycoprotein): involved in, IBA
- pfl8 (glycoprotein): involved in, IMP PMID:23236291
- pfl3 (DIPSY family glycoprotein): involved in, IMP PMID:23236291; IBA
- pfl4 (flocculin Pfl4): involved in, IMP PMID:23236291; IBA
- pfl6 (glycoprotein): involved in, IMP PMID:23236291
- pfl5 (glycoprotein): involved in, IMP PMID:23236291; IBA
- pfl2 (protein Pfl2): involved in, IMP PMID:23236291
- pfl9 (DIPSY family glycoprotein): involved in, IMP PMID:23236291
- pfl7 (DIPSY family glycoprotein Pfl7): involved in, IMP PMID:23236291

Further genes annotated to more specific terms (2):
- gsf1 (protein gsf1)
- gsf2 (protein Gsf2)

GO term: flocculation
The reversible, non-sexual aggregation of single-celled organisms in suspension to form aggregates of many cells known as flocs.
Identifier: GO:0000128
Synonyms: cell-cell adhesion involved in flocculation
Parent terms: is a biological process involved in intraspecies interaction between organisms; is a adhesion between unicellular organisms
Child terms with annotated genes: galactose-specific flocculation (2)
